Organism: Sus scrofa
Source: miEAA, miRBase Seed family mature

microRNAs (1):
- ssc-miR-9824-5p

microRNA set: GCGGAGG
